purine ribonucleotide catabolic process
Drosophila melanogaster, Gene Ontology annotations

The chemical reactions and pathways resulting in the breakdown of a purine ribonucleotide, a compound consisting of ribonucleoside (a purine base linked to a ribose sugar) esterified with a phosphate group at either the 3' or 5'-hydroxyl group of the sugar.

Identifier: GO:0009154
Synonyms: purine ribonucleotide breakdown; purine ribonucleotide catabolism; purine ribonucleotide degradation
Parent terms: is a purine nucleotide catabolic process; is a purine ribonucleotide metabolic process; is a ribonucleotide catabolic process
Child terms with annotated genes: AMP catabolic process (4); cAMP catabolic process (2); guanosine tetraphosphate catabolic process (1); ADP catabolic process (28); cGMP catabolic process (1)
Aspect: biological process
Evidence codes: IBA biological aspect of ancestor

Genes annotated directly (2):
- HINT1 (histidine triad nucleotide binding protein 1): involved in, IBA
- Nt5b (5' nucleotidase B): involved in, IBA

Further genes annotated to more specific terms (36):
Ald1 Ald2 CG11249 CG12229 CG13334 CG2964 CG30103 CG42249 CG6650 CG7059 CG7069 CG7362 CG9010 CG9961 dnc Eno Gapdh1 Gapdh2 Gpdh1 Hex-A Hex-C Hex-t2 Ldh Mesh1 NT5E-2
Pde8 Pde9 Pfk Pgi Pgk Pglym78 Pglym87 Pgm1 PyK Tpi veil
